Organism: Homo sapiens
Source: DisGeNET, all sources
Class: Neoplastic Process

Score below 0.1, mostly text-mined (29):
- ERBB2 (erb-b2 receptor tyrosine kinase 2)
- MYC (MYC proto-oncogene, bHLH transcription factor)
- ZEB2 (zinc finger E-box binding homeobox 2)
- JAG1 (jagged canonical Notch ligand 1)
- ALDH1A1 (aldehyde dehydrogenase 1 family member A1)
- BRAF (B-Raf proto-oncogene, serine/threonine kinase)
- ETFA (electron transfer flavoprotein subunit alpha)
- FGFR1 (fibroblast growth factor receptor 1)
- FOXA1 (forkhead box A1)
- KRT7 (keratin 7)
- KRT14 (keratin 14)
- MCAM (melanoma cell adhesion molecule)
- MME (membrane metalloendopeptidase)
- MUC1 (mucin 1, cell surface associated)
- CXCL12 (C-X-C motif chemokine ligand 12)
- SLC1A4 (solute carrier family 1 member 4)
- SLC1A5 (solute carrier family 1 member 5)
- SLC2A1 (solute carrier family 2 member 1)
- SLC2A2 (solute carrier family 2 member 2)
- TP53 (tumor protein p53)
- CXCR4 (C-X-C motif chemokine receptor 4)
- PSCA (prostate stem cell antigen)
- SLC7A5 (solute carrier family 7 member 5)
- LZTS1 (leucine zipper tumor suppressor 1)
- SULT4A1 (sulfotransferase family 4A member 1)
- LAT (linker for activation of T cells)
- CDK12 (cyclin dependent kinase 12)
- SLC38A1 (solute carrier family 38 member 1)
- HT (Hashimoto thyroiditis)

Disease: Micropapillary carcinoma
UMLS: C3472608
